# central nervous system neuron differentiation

Organism: Danio rerio
Source: ZFIN single-gene phenotypes, by affected structure or process
Aspect: biological process

The process in which a relatively unspecialized cell acquires specialized features of a neuron whose cell body resides in the central nervous system.

Genes whose perturbation gives this phenotype (2):
- met (MET proto-oncogene, receptor tyrosine kinase): (disrupted) WT + MO1-met + MO6-met ZDB-PUB-090914-33; (disrupted) knu3Tg + MO1-met + MO6-met ZDB-PUB-090914-33
- glra4a (glycine receptor, alpha 4a): (disrupted) WT + MO1-glra4a ZDB-PUB-060616-43

Further genes annotated to more specific terms (63):
dld, kifbp, sulf1, prdm12b, evx1, id2a, cox5aa, cdh4, surf1, nrg1, cars2, gata2a, nkx2-9, racgap1, auts2a, prmt8b, pink1, tpp1, emx3, cnr1, atg4da, ntn1b, musk, kif22, lgr4,
htr1ab, arl13b, gli2a, mib1, ncam1a, ccsapb, robo2, gata3, plod3, wnt8b, fzd8a, dre-mir-26b, glrx2, lef1, ntn1a, dpysl2b, tlcd3ba, nr4a2b, nr4a2a, neurog1, olig2, egr1, tal2, pcdh10b, disc1,
atxn7, coro1a, igsf10, kctd13, atoh1c, cox5ab, evx2, klf8, mapk3, tbx6, fmr1, clp1, ppp4ca

Identifier: GO:0021953
Parent terms: is a neuron differentiation; part of central nervous system development
Child terms with annotated genes: ventral spinal cord interneuron differentiation (11); spinal cord motor neuron differentiation (13); commissural neuron differentiation in spinal cord (1); cerebellar Purkinje cell differentiation (3); cerebellar granule cell differentiation (3); eurydendroid cell differentiation (2); forebrain neuron differentiation (11); central nervous system neuron development (30); amacrine cell differentiation (3)
